Organism: Bos taurus
Source: Gene Ontology annotations
Aspect: biological process
Evidence codes: IEA electronic annotation

Genes annotated directly (1):
- ATP1A2 (ATPase Na+/K+ transporting subunit alpha 2): involved in, IEA

GO term: response to glycoside
Any process that results in a change in state or activity of a cell or an organism (in terms of movement, secretion, enzyme production, gene expression, etc.) as a result of a glycoside stimulus.
Identifier: GO:1903416
Parent terms: is a response to oxygen-containing compound
